Organism: Macaca mulatta
Source: Gene Ontology annotations
Aspect: molecular function
Evidence codes: IBA biological aspect of ancestor; IEA electronic annotation

Genes annotated directly (1):
- PRLR: enables, IBA; IEA

GO term: prolactin receptor activity
Combining with prolactin and transmitting the signal from one side of the membrane to the other to initiate a change in cell activity.
Identifier: GO:0004925
Parent terms: is a cytokine receptor activity
